Organism: Rattus norvegicus
Source: miEAA, GO Annotations indirect mature

microRNAs (2):
rno-miR-34a-5p, rno-miR-34a-3p

microRNA set: mitral valve formation (GO:0003192)
